# X-linked deafness 1

Organism: Danio rerio
Source: Alliance of Genome Resources disease annotations
Evidence codes: IEA electronic annotation; TAS traceable author statement

An X-linked nonsyndromic deafness characterized by congenital profound sensorineural hearing loss in males and mild to moderate high-frequency hearing loss in heterozygous females that has material basis in mutation in the PRPS1 gene on chromosome Xq22.3.

Associated genes (2):
- prps1b (phosphoribosyl pyrophosphate synthetase 1B): implicated, TAS PMID:30874365 | implicated via orthology, IEA based on PRPS1 (Hsa), Prps1 (Mmu)
- prps1a (phosphoribosyl pyrophosphate synthetase 1A): implicated, TAS PMID:30874365 | implicated via orthology, IEA based on PRPS1 (Hsa), Prps1 (Mmu)

Identifier: DOID:0111739
Synonyms: DFN2; DFNX1; hearing loss, X-linked 1; X-linked deafness 2, sensorineural congenital
Parent terms: is a X-linked nonsyndromic deafness
